Organism: Saccharomyces cerevisiae S288C
Source: Gene Ontology annotations
Aspect: molecular function
Evidence codes: IBA biological aspect of ancestor; IDA direct assay; IEA electronic annotation; RCA reviewed computational analysis

Genes annotated directly (1):
- FAD1: enables, IDA PMID:7799934; IEA; IBA; RCA (part of flavin-containing compound biosynthetic process; occurs in cytosol; has input hydron; has input ATP(4-); has input FMN(3-))

GO term: FMN adenylyltransferase activity
Catalysis of the reaction: ATP + FMN = diphosphate + FAD.
Identifier: GO:0003919
Synonyms: ATP:FMN adenylyltransferase activity
Parent terms: is a adenylyltransferase activity
